# INF2

Organism: Homo sapiens
Source: miEAA, miRTarBase mature

microRNAs (20):
hsa-miR-124-3p, hsa-miR-659-5p, hsa-miR-3918, hsa-miR-8071, hsa-miR-2861, hsa-miR-4535, hsa-miR-4433b-5p, hsa-miR-6764-5p, hsa-miR-6861-3p, hsa-miR-16-5p, hsa-miR-2355-5p, hsa-miR-4685-5p, hsa-miR-4512, hsa-miR-4742-3p, hsa-miR-492, hsa-miR-4800-5p, hsa-miR-4646-3p, hsa-miR-1915-3p, hsa-miR-5701, hsa-miR-6837-5p
